Relations of Homo sapiens GTF2I in curated interaction databases, through Pathway Commons

GTF2I interacts with AAR2 (BioGRID) [PMID 28515276]; ACE2 (BioGRID) [PMID 36057605, 37499664]; ACLY (BioGRID) [PMID 35831314]; ACTC1 (BioGRID) [PMID 30890647]; ACTR8 (BioGRID) [PMID 24981860]; ADARB1 (BioGRID) [PMID 32433965]; ADSL (BioGRID) [PMID 22863883]; AHCY (IntAct/BioGRID) [PMID 28877994, 35831314]; AIM2 (IntAct/BioGRID) [PMID 25665578]; ANLN (BioGRID) [PMID 31586073]; AP1B1 (IntAct/BioGRID) [PMID 32296183]; AP2B1 (IntAct/BioGRID) [PMID 24722188, 32296183]; AP4S1 (IntAct/BioGRID) [PMID 21988832]; AR (BioGRID) [PMID 35785414]; ARF6 (IntAct) [PMID 17353931]; ARHGAP24 (BioGRID) [PMID 36168627]; ARL16 (BioGRID) [PMID 35844135]; ATF6 (BioGRID/HPRD) [PMID 11287625]; ATXN3 (BioGRID) [PMID 30455355]; BAP1 (BioGRID) [PMID 35446349]; BCL2L11 (BioGRID) [PMID 15096481]; BIRC3 (BioGRID) [PMID 30948266]; BRCA1 (IntAct/BioGRID) [PMID 21407215]; BRD4 (BioGRID) [PMID 30554943, 32416067, 35987950]; BTF3 (BioGRID) [PMID 33644029].
GTF2I interacts with BTK (IntAct/BioGRID/HPRD) [PMID 9012831, 10373551, 11373296, 14623887, 15096481, 19214191]; C4BPA (IntAct/BioGRID) [PMID 21988832]; C9orf78 (BioGRID) [PMID 35241646]; CALM1 (BioGRID) [PMID 15840729]; CALM2 (BioGRID) [PMID 15840729]; CALM3 (BioGRID) [PMID 15840729]; CAPZB (BioGRID) [PMID 35271311]; CBL (BioGRID) [PMID 36470425]; CBX2 (IntAct/BioGRID) [PMID 21282530]; CBX3 (BioGRID) [PMID 34079125]; CBX4 (BioGRID) [PMID 21282530, 35358396]; CCNF (BioGRID) [PMID 33729478, 36114006]; CCT2 (BioGRID) [PMID 26344197]; CCT3 (BioGRID) [PMID 26344197]; CD74 (IntAct/BioGRID) [PMID 30833792]; CDC25A (BioGRID) [PMID 27432908]; CDC5L (IntAct) [PMID 20467437]; CDK2 (BioGRID) [PMID 21319273]; CDR2L (BioGRID) [PMID 33961781]; CENPA (BioGRID) [PMID 34079125]; CEP170 (BioGRID) [PMID 35831314]; CFTR (IntAct) [PMID 36012204]; CHAF1A (BioGRID) [PMID 21209461]; CHD3 (BioGRID) [PMID 28977666, 35831314]; CHD4 (BioGRID/HPRD) [PMID 12493763, 35831314].
GTF2I interacts with CHEK2 (IntAct/BioGRID) [PMID 23178491]; CHMP4B (BioGRID) [PMID 31586073]; CHMP4C (BioGRID) [PMID 31586073]; CHUK (HPRD) [PMID 14743216]; CIC (BioGRID) [PMID 29844126]; CIT (BioGRID) [PMID 31586073]; CLTC (BioGRID) [PMID 35831314]; COMT (BioGRID) [PMID 35831314]; CTAG1A (IntAct/BioGRID) [PMID 32296183]; CTAG1B (IntAct/BioGRID) [PMID 32296183]; CTPS2 (BioGRID) [PMID 22863883]; CTSL (BioGRID) [PMID 34709727]; CTTN (IntAct) [PMID 28877994]; CUL3 (IntAct/BioGRID) [PMID 21145461, 35563538, 35831314]; CYP1A1 (IntAct/BioGRID) [PMID 26186194, 28514442]; DDX3X (BioGRID/HPRD) [PMID 14743216, 35831314]; DDX5 (BioGRID) [PMID 35831314]; DDX6 (BioGRID) [PMID 35831314]; DFFA (BioGRID) [PMID 35831314]; DLG5 (IntAct/BioGRID) [PMID 30021884]; DNAJB11 (BioGRID) [PMID 35831314]; DNMT3L (BioGRID) [PMID 24952347]; DOT1L (BioGRID) [PMID 35850772]; DPY30 (IntAct/BioGRID) [PMID 24722188, 32296183]; DSP (BioGRID) [PMID 35831314].
GTF2I interacts with DUSP15 (BioGRID) [PMID 28675297]; DYNC1H1 (BioGRID) [PMID 35831314]; ECT2 (BioGRID) [PMID 31586073]; EED (BioGRID) [PMID 24457600]; EEF1A1 (BioGRID) [PMID 22939629]; EEF1AKMT3 (BioGRID) [PMID 33961781]; EFTUD2 (BioGRID) [PMID 28515276]; EGLN3 (BioGRID) [PMID 26972000]; EIF3F (BioGRID) [PMID 31527668]; EIF4A1 (BioGRID) [PMID 35831314]; EIF4B (BioGRID) [PMID 35831314]; ELOB (BioGRID) [PMID 35831314]; EP300 (BioGRID) [PMID 30110629, 33742100]; ERCC6 (BioGRID) [PMID 31722399]; ERP29 (IntAct/BioGRID) [PMID 30021884]; ESR1 (BioGRID) [PMID 23403292]; ESR2 (BioGRID) [PMID 29509190]; EWSR1 (BioGRID) [PMID 24999758]; EZH2 (BioGRID) [PMID 28068325]; FANCD2 (BioGRID) [PMID 31180492]; FBLN5 (HPRD) [PMID 12493763]; FBP1 (BioGRID) [PMID 32041737]; FBXO6 (BioGRID) [PMID 22268729]; FBXW11 (BioGRID) [PMID 25515538]; FDPS (BioGRID) [PMID 35831314].
GTF2I interacts with FGD5 (BioGRID) [PMID 33762435]; FNTA (BioGRID) [PMID 35831314]; FOXA1 (BioGRID) [PMID 27926873]; FOXC1 (BioGRID) [PMID 34551306]; GABARAP (IntAct) [PMID 20562859]; GABARAPL1 (IntAct) [PMID 20562859]; GATA4 (BioGRID) [PMID 35182466]; GCC1 (IntAct/BioGRID) [PMID 24722188]; GET4 (BioGRID) [PMID 35831314]; GFRA1 (BioGRID) [PMID 35831314]; GJA1 (BioGRID) [PMID 35391932]; GLDC (BioGRID) [PMID 34244482]; GLG1 (BioGRID/HPRD) [PMID 14743216, 35831314]; GSE1 (BioGRID) [PMID 35831314]; GSTK1 (IntAct) [PMID 17353931]; GTF2IRD2 (BioGRID) [PMID 33961781]; GTF2IRD2B (IntAct/BioGRID) [PMID 26186194, 28514442, 33961781]; H2AC4 (BioGRID) [PMID 27248496]; H2AC8 (BioGRID) [PMID 27248496]; H2BC10 (BioGRID) [PMID 34079125]; H2BC3 (BioGRID) [PMID 27248496]; H2BC4 (BioGRID) [PMID 34079125]; H2BC6 (BioGRID) [PMID 34079125]; H2BC7 (BioGRID) [PMID 34079125]; H2BC8 (BioGRID) [PMID 34079125].
GTF2I interacts with H3-3A (BioGRID) [PMID 36089195]; H3-3B (BioGRID) [PMID 36089195]; H3C1 (BioGRID) [PMID 26527279, 36089195]; H3C10 (BioGRID) [PMID 26527279, 36089195]; H3C11 (BioGRID) [PMID 26527279, 36089195]; H3C12 (BioGRID) [PMID 26527279, 36089195]; H3C2 (BioGRID) [PMID 26527279, 36089195]; H3C3 (BioGRID) [PMID 26527279, 36089195]; H3C4 (BioGRID) [PMID 26527279, 36089195]; H3C6 (BioGRID) [PMID 26527279, 36089195]; H3C7 (BioGRID) [PMID 26527279, 36089195]; H3C8 (BioGRID) [PMID 26527279, 36089195]; H4C1 (BioGRID) [PMID 27248496, 30804502]; H4C11 (BioGRID) [PMID 27248496, 30804502]; H4C12 (BioGRID) [PMID 27248496, 30804502]; H4C13 (BioGRID) [PMID 27248496, 30804502]; H4C14 (BioGRID) [PMID 27248496, 30804502]; H4C15 (BioGRID) [PMID 27248496, 30804502]; H4C16 (BioGRID) [PMID 27248496, 30804502]; H4C2 (BioGRID) [PMID 27248496, 30804502]; H4C3 (BioGRID) [PMID 27248496, 30804502]; H4C4 (BioGRID) [PMID 27248496, 30804502]; H4C5 (BioGRID) [PMID 27248496, 30804502]; H4C6 (BioGRID) [PMID 27248496, 30804502]; H4C8 (BioGRID) [PMID 27248496, 30804502].
GTF2I interacts with H4C9 (BioGRID) [PMID 27248496, 30804502]; HAPSTR1 (BioGRID) [PMID 35776542]; HDAC1 (BioGRID) [PMID 12393887, 35831314]; HDAC2 (BioGRID/HPRD) [PMID 12393887, 12493763, 30737378, 35831314]; HDAC3 (BIND/DIP/BioGRID/HPRD) [PMID 12239342, 12393887, 16943425, 17970752, 21549311]; HDLBP (BioGRID) [PMID 36244648]; HEXIM1 (BioGRID) [PMID 29845934]; HIF1A (BioGRID) [PMID 27320910]; HIRA (BioGRID) [PMID 23602572]; HMG20B (BioGRID/HPRD) [PMID 12493763, 35831314]; HMGA2 (BioGRID) [PMID 36835656]; HNF4A (BIND) [PMID 14988562]; HNRNPA1 (BioGRID) [PMID 25324306]; HNRNPH1 (BioGRID) [PMID 22939629]; HNRNPK (BioGRID) [PMID 35831314]; HNRNPL (BioGRID) [PMID 28611215, 35831314]; HNRNPM (BioGRID) [PMID 35831314]; HPD (BioGRID) [PMID 31537781]; HSF1 (BioGRID) [PMID 36339263]; HSP90AB1 (BioGRID) [PMID 35831314]; HSPA2 (BioGRID) [PMID 35831314]; HTR4 (HPRD) [PMID 12493763]; HULC (BioGRID) [PMID 32572027]; IKBKG (HPRD) [PMID 14743216]; IMPDH2 (BioGRID) [PMID 35831314].
GTF2I interacts with INO80 (BioGRID) [PMID 24981860]; INO80E (BioGRID) [PMID 24981860]; INPPL1 (BioGRID) [PMID 19380743]; INS (BioGRID) [PMID 32457219]; ITFG1 (BioGRID) [PMID 25437307]; JAK2 (BioGRID/HPRD) [PMID 9837922, 11313464]; JUN (IntAct) [PMID 25609649]; KDM1A (BioGRID/HPRD) [PMID 12493763, 35831314]; KIF14 (BioGRID) [PMID 31586073]; KLF15 (IntAct/BioGRID) [PMID 35140242]; KLF16 (IntAct/BioGRID) [PMID 35140242]; KLF5 (IntAct/BioGRID) [PMID 35140242]; KLF8 (IntAct/BioGRID) [PMID 35140242]; KLRF1 (IntAct/BioGRID) [PMID 30021884]; KMT5C (BioGRID) [PMID 19486527]; KPNA4 (BioGRID) [PMID 35271311]; L1TD1 (IntAct) [PMID 25702638]; LARP7 (BioGRID) [PMID 29845934]; LGALS1 (BioGRID) [PMID 18662664]; LGALS3 (BioGRID) [PMID 18662664]; LHFPL4 (BioGRID) [PMID 33961781]; LINC01554 (BioGRID) [PMID 30809309]; LIPA (BioGRID) [PMID 35831314]; LMNA (BioGRID) [PMID 35831314]; LRRK2 (IntAct) [PMID 24725412, 31046837].
GTF2I interacts with LSM8 (BIND/IntAct/BioGRID) [PMID 15231747]; MAB21L2 (IntAct/BioGRID) [PMID 30833792]; MACROH2A1 (BioGRID) [PMID 28242625]; MAD2L2 (IntAct/BioGRID) [PMID 20850016, 29656893, 29789392, 30022168, 30154076]; MAGEA1 (IntAct/BioGRID) [PMID 26186194, 28514442]; MAGEA3 (BioGRID) [PMID 31267705]; MAGEA6 (IntAct) [PMID 17353931]; MAP3K3 (IntAct/BioGRID) [PMID 21988832]; MAP3K8 (HPRD) [PMID 14743216]; MAPK1 (BioGRID) [PMID 11313464]; MAPK12 (IntAct/BioGRID) [PMID 21988832]; MAPK3 (BioGRID/HPRD) [PMID 10648599]; MAPT (IntAct) [PMID 35063084]; MAT2B (BioGRID) [PMID 35831314]; MATR3 (BioGRID) [PMID 29884807]; MCMBP (BioGRID) [PMID 35831314]; MCRS1 (BioGRID) [PMID 24981860]; MDM2 (BioGRID) [PMID 24147044, 24798327, 26656605]; MECOM (BioGRID) [PMID 23858473]; MEN1 (BioGRID) [PMID 35850772]; MEPCE (BioGRID) [PMID 17643375, 29845934]; METTL1 (BioGRID) [PMID 22863883]; METTL3 (IntAct/BioGRID) [PMID 29507755]; MINK1 (BioGRID) [PMID 32640226]; MRPL42 (BioGRID) [PMID 33961781].
GTF2I interacts with MTA1 (BioGRID/HPRD) [PMID 12493763, 35831314]; MTA2 (BioGRID/HPRD) [PMID 12493763, 35831314]; MTMR7 (BioGRID) [PMID 27432908]; MTUS2 (IntAct/BioGRID) [PMID 24722188]; MYC (IntAct/BioGRID/HPRD) [PMID 8377829, 17314511, 29467282, 30415952, 35013218, 36424410]; MYCN (BioGRID) [PMID 35013218]; NAA10 (BioGRID) [PMID 35831314]; NAA40 (BioGRID) [PMID 33916271]; NAE1 (BioGRID) [PMID 35831314]; NAPA (IntAct) [PMID 28877994]; NAPG (IntAct) [PMID 28877994]; NDC80 (BioGRID) [PMID 35831314]; NF2 (IntAct) [PMID 28514442]; NFATC2IP (BioGRID) [PMID 26344197]; NFKB1 (BioGRID/HPRD) [PMID 14743216, 27609421, 35831314]; NFKB2 (IntAct/DIP/BioGRID/HPRD) [PMID 14743216, 35831314]; NFKBIA (BioGRID/HPRD) [PMID 14743216, 35831314]; NFKBIB (BioGRID/HPRD) [PMID 14743216, 35831314]; NFRKB (BioGRID) [PMID 24981860]; NHLH2 (BioGRID) [PMID 33961781]; NPM1 (BioGRID) [PMID 30532072]; NR2C2 (BioGRID) [PMID 30463901]; NR4A2 (IntAct) [PMID 20195357]; NSD2 (BioGRID) [PMID 31248990]; NTRK1 (BioGRID) [PMID 25921289].
GTF2I interacts with NUCB1 (BioGRID) [PMID 22863883]; NUMA1 (BioGRID) [PMID 35831314]; NUP43 (BioGRID) [PMID 37689310]; OTUB2 (IntAct/BioGRID) [PMID 19615732]; P2RY6 (IntAct/BioGRID) [PMID 30833792]; PAK4 (IntAct) [PMID 29100370]; PDHA1 (BioGRID) [PMID 22939629]; PDPK1 (IntAct/BioGRID) [PMID 31980649]; PFN2 (BioGRID) [PMID 35831314]; PGPEP1 (IntAct/BioGRID) [PMID 26186194, 28514442, 33961781]; PHACTR3 (IntAct/BioGRID) [PMID 28330616]; PHF21A (BioGRID) [PMID 12493763]; PHGDH (IntAct) [PMID 28877994]; PHLPP1 (BioGRID) [PMID 33397691]; PIAS2 (IntAct/BioGRID/HPRD) [PMID 12193603, 24722188]; PIH1D1 (BioGRID) [PMID 28515276]; PJA1 (BioGRID) [PMID 21461837]; PLEKHA4 (BioGRID) [PMID 31091453]; PLEKHA7 (IntAct) [PMID 28877994]; PLOD1 (BioGRID) [PMID 35831314]; PML (BioGRID) [PMID 30532072, 34795231]; POLR2A (BioGRID) [PMID 21880767]; POU2AF1 (BioGRID) [PMID 21549311]; PPARG (BioGRID) [PMID 30699358]; PPP1CB (BioGRID) [PMID 35831314].
GTF2I interacts with PPT1 (BioGRID) [PMID 26217791]; PRDM1 (BioGRID) [PMID 26823144]; PRDX3 (BioGRID) [PMID 35831314]; PRKAR1A (BioGRID) [PMID 35831314]; PRKDC (BioGRID) [PMID 22863883]; PRKG1 (BioGRID/HPRD) [PMID 12082086]; PRMT1 (BioGRID) [PMID 34728620]; PRPF8 (BioGRID) [PMID 28515276]; PRPS2 (BioGRID) [PMID 22863883]; PRRX1 (BioGRID/HPRD) [PMID 9334314]; PSMA4 (BioGRID) [PMID 35831314]; PSME1 (BioGRID) [PMID 35831314]; PTP4A3 (IntAct/BioGRID) [PMID 17353931]; RAB27A (IntAct/BioGRID) [PMID 30833792]; RAD23B (BioGRID) [PMID 22863883]; RAD50 (BioGRID) [PMID 35831314]; RAF1 (BioGRID) [PMID 36244648]; RARA (BioGRID) [PMID 30532072]; RBBP4 (BioGRID/HPRD) [PMID 12493763, 35831314]; RBBP7 (BioGRID/HPRD) [PMID 12493763, 35831314]; RBM45 (IntAct/BioGRID) [PMID 26979993]; RCHY1 (BioGRID) [PMID 34091597]; RCOR1 (BioGRID/HPRD) [PMID 12493763, 35831314]; RDX (BioGRID) [PMID 35831314]; RECQL4 (BioGRID) [PMID 29229926].
GTF2I interacts with REL (BioGRID/HPRD) [PMID 14743216, 35831314]; RELA (BioGRID/HPRD) [PMID 14743216, 35831314]; RELB (HPRD) [PMID 14743216]; RFXANK (BioGRID) [PMID 33961781]; RICTOR (BioGRID) [PMID 35973513]; RIGI (BioGRID) [PMID 32513696]; RIOK1 (BioGRID) [PMID 21081503]; RIPK4 (IntAct/BioGRID) [PMID 26972000]; RNF2 (BioGRID) [PMID 24457600]; RPA1 (BioGRID) [PMID 24332808, 35831314]; RPA2 (BioGRID) [PMID 24332808]; RPA3 (BioGRID) [PMID 24332808]; RPL28 (BioGRID) [PMID 22863883]; RPL30 (BioGRID/HPRD) [PMID 14743216, 35831314]; RPL6 (BioGRID/HPRD) [PMID 14743216, 35831314]; RPL7L1 (IntAct/BioGRID) [PMID 30021884]; RPN1 (IntAct) [PMID 28877994]; RPRD1B (IntAct) [PMID 28877994]; RPS13 (HPRD) [PMID 14743216]; RPS6KB1 (BioGRID) [PMID 35831314]; RPS6KB2 (BioGRID) [PMID 25324306]; RPSA (IntAct) [PMID 28877994]; RRBP1 (IntAct) [PMID 28877994]; RSPRY1 (IntAct) [PMID 28877994]; RYBP (IntAct) [PMID 34316702].
GTF2I interacts with SAFB (IntAct) [PMID 28877994]; SDC4 (IntAct) [PMID 28877994]; SEC13 (IntAct) [PMID 28877994]; SEC23A (IntAct) [PMID 28877994]; SEC23B (IntAct) [PMID 28877994]; SEC24C (IntAct) [PMID 28877994]; SEH1L (IntAct) [PMID 28877994]; SEMA7A (IntAct) [PMID 28877994]; SEPHS1 (IntAct) [PMID 28877994]; SEPTIN2 (IntAct) [PMID 28877994]; SEPTIN7 (IntAct) [PMID 28877994]; SERPINH1 (IntAct) [PMID 28877994]; SET (IntAct) [PMID 28877994]; SETD1A (IntAct) [PMID 28877994]; SF1 (IntAct) [PMID 28877994]; SFPQ (IntAct) [PMID 28877994]; SGF29 (IntAct) [PMID 28877994]; SGTA (IntAct) [PMID 28877994]; SH3GL1 (IntAct) [PMID 28877994]; SH3KBP1 (IntAct) [PMID 28877994]; SHKBP1 (IntAct) [PMID 28877994]; SHTN1 (BioGRID) [PMID 35831314]; SIN3A (BioGRID/HPRD) [PMID 12493763, 35831314]; SIPA1L3 (IntAct) [PMID 28877994]; SIRT6 (BioGRID) [PMID 24169447, 34244565].
GTF2I interacts with SIRT7 (BioGRID) [PMID 22586326]; SLBP (IntAct) [PMID 28877994]; SLU7 (BioGRID) [PMID 18662664]; SMAD2 (BioGRID/HPRD) [PMID 16055724]; SMN1 (IntAct) [PMID 28877994]; SMN2 (IntAct) [PMID 28877994]; SMTN (IntAct) [PMID 28877994]; SNRNP35 (HPRD) [PMID 12493763]; SNRNP70 (IntAct) [PMID 28877994]; SNRPN (BioGRID) [PMID 18662664]; SNW1 (IntAct) [PMID 20467437, 28877994]; SNX1 (BioGRID) [PMID 35831314]; SNX6 (BioGRID) [PMID 35831314]; SNX9 (IntAct) [PMID 28877994]; SORBS1 (IntAct) [PMID 28877994]; SORBS2 (IntAct) [PMID 28877994]; SOST (IntAct/BioGRID) [PMID 28514442, 33961781]; SOX2 (BioGRID) [PMID 28794006]; SPINT1 (IntAct) [PMID 28877994]; SPTAN1 (IntAct) [PMID 28877994]; SPTBN1 (IntAct) [PMID 28877994]; SQSTM1 (IntAct) [PMID 28877994]; SRC (IntAct/HPRD) [PMID 9837922, 28877994]; SRF (BioGRID/HPRD) [PMID 9334314, 9584171, 12082086]; SRRM1 (BioGRID) [PMID 16159877].
GTF2I interacts with SRRM2 (IntAct/BioGRID) [PMID 16159877, 28877994]; SRRT (IntAct) [PMID 28877994]; SRSF9 (BioGRID) [PMID 22939629]; SSR1 (IntAct) [PMID 28877994]; STAG2 (BioGRID) [PMID 31010829]; STAT1 (BioGRID/HPRD) [PMID 9584171]; STAT3 (BioGRID/HPRD) [PMID 9584171]; STAU1 (BioGRID) [PMID 30948266]; STIP1 (BioGRID) [PMID 33239621]; STK4 (IntAct) [PMID 23386615]; STOML2 (IntAct) [PMID 28877994]; STON2 (IntAct) [PMID 28877994]; STX7 (BioGRID) [PMID 11278762]; STYX (IntAct/BioGRID) [PMID 28007894]; SUMO2 (BioGRID) [PMID 32786267]; SUZ12 (BioGRID) [PMID 17970752, 24457600]; TAB2 (IntAct/BioGRID) [PMID 21988832]; TAF15 (BioGRID) [PMID 29884807]; TCP1 (BioGRID) [PMID 26344197]; TERF2IP (BioGRID) [PMID 34079125]; TFAP4 (BioGRID) [PMID 19505873]; TFCP2 (BioGRID) [PMID 31501420]; TFPT (BioGRID) [PMID 24981860]; TIGD6 (IntAct/BioGRID) [PMID 28514442, 33961781]; TIMM50 (BioGRID) [PMID 33961781].
GTF2I interacts with TIPARP (BioGRID) [PMID 35439318]; TIPRL (BioGRID) [PMID 35831314]; TLR9 (BioGRID) [PMID 30277474]; TNIP2 (HPRD) [PMID 14743216]; TOP3B (BioGRID) [PMID 34709727]; TOPORS (BioGRID) [PMID 17803295]; TP53 (BioGRID) [PMID 25144556, 34795231]; TPD52L2 (BioGRID) [PMID 35831314]; TRAF6 (BioGRID) [PMID 24722188]; TRIM33 (BioGRID) [PMID 36261009]; TRIM54 (IntAct/BioGRID) [PMID 32296183]; TRIM6 (BioGRID) [PMID 31992359]; TRIM67 (BioGRID) [PMID 36215168]; TRMT1L (BioGRID) [PMID 26344197]; TSN (BioGRID) [PMID 35831314]; TUBG1 (BioGRID) [PMID 23443559]; TUFM (BioGRID) [PMID 35831314]; TULP3 (IntAct/BioGRID) [PMID 27173435]; TXNIP (BioGRID) [PMID 29378950]; UBC (BioGRID) [PMID 28190767]; UBE2I (BioGRID) [PMID 15561718]; UBQLN2 (BioGRID) [PMID 30442662]; UCHL5 (BioGRID) [PMID 24981860]; UFL1 (BioGRID) [PMID 32807901]; USF1 (BioGRID/HPRD) [PMID 1961251, 9384587, 16943425, 21653943].
GTF2I interacts with USP14 (BioGRID) [PMID 30425250]; USP32 (BioGRID) [PMID 33961781]; USP37 (BioGRID) [PMID 26299517]; USP7 (IntAct/BioGRID) [PMID 19615732, 36243803]; VIRMA (BioGRID) [PMID 29507755]; VPS11 (IntAct/BioGRID) [PMID 26496610]; WAPL (BioGRID) [PMID 31010829]; WARS1 (BioGRID) [PMID 22863883, 35831314]; WDR5 (BioGRID) [PMID 33472061]; WDR76 (BioGRID) [PMID 31353912]; XRCC6 (BioGRID) [PMID 26344197, 30585729]; YAP1 (BioGRID) [PMID 31501420]; YY1 (IntAct/BioGRID/HPRD) [PMID 11287625, 24981860]; ZBTB17 (HPRD) [PMID 12193603]; ZBTB7A (BioGRID) [PMID 26446488]; ZC3H18 (BioGRID) [PMID 29298432]; ZMYM2 (IntAct/BioGRID/HPRD) [PMID 12493763, 26275350, 32891193, 35831314]; ZMYM3 (IntAct/BioGRID/HPRD) [PMID 12493763, 24722188, 26275350, 35831314]; ZNF217 (BioGRID) [PMID 35831314]; ZNF428 (IntAct/BioGRID) [PMID 28514442]; ZRANB1 (BioGRID) [PMID 35944360]; ZUP1 (BioGRID) [PMID 29576527].
GTF2I is in a complex with CHD3 (CORUM) [PMID 12493763]; CHD4 (CORUM) [PMID 12493763]; CHUK (CORUM) [PMID 14743216]; DDX3X (CORUM) [PMID 14743216]; GLG1 (CORUM) [PMID 14743216]; GSE1 (CORUM) [PMID 12493763]; HDAC1 (CORUM) [PMID 12493763]; HDAC2 (CORUM) [PMID 12493763]; HMG20B (CORUM) [PMID 12493763]; IKBKG (CORUM) [PMID 14743216]; KDM1A (CORUM) [PMID 12493763]; MAP3K8 (CORUM) [PMID 14743216]; MTA1 (CORUM) [PMID 12493763]; MTA2 (CORUM) [PMID 12493763]; NFKB1 (CORUM) [PMID 14743216]; NFKB2 (CORUM) [PMID 14743216]; NFKBIA (CORUM) [PMID 14743216]; NFKBIB (CORUM) [PMID 14743216]; PHF21A (CORUM) [PMID 12493763]; RBBP4 (CORUM) [PMID 12493763]; RBBP7 (CORUM) [PMID 12493763]; RCOR1 (CORUM) [PMID 12493763]; REL (CORUM) [PMID 14743216]; RELA (CORUM) [PMID 14743216]; RELB (CORUM) [PMID 14743216].
GTF2I is in a complex with RPL30 (CORUM) [PMID 14743216]; RPL6 (CORUM) [PMID 14743216]; RPS13 (CORUM) [PMID 14743216]; SIN3A (CORUM) [PMID 12493763]; TNIP2 (CORUM) [PMID 14743216]; ZMYM2 (CORUM) [PMID 12493763]; ZMYM3 (CORUM) [PMID 12493763]; ZNF217 (CORUM) [PMID 12493763].